Gene list: niuhuang
Species: Homo sapiens
Database: Harmonizome dataset CTD Gene-Chemical Interactions
Link: http://ctdbase.org/detail.go?type=chem&acc=C570000
Set type: chemical
Association: gene-chemical associations by manual literature curation
Measurement: association by literature curation

Genes (10):
- FOS (Fos proto-oncogene, AP-1 transcription factor subunit)
- RELA (RELA proto-oncogene, NF-kB subunit)
- JUN (Jun proto-oncogene, AP-1 transcription factor subunit)
- FOSL1 (FOS like 1, AP-1 transcription factor subunit)
- NFKBIA (NFKB inhibitor alpha)
- SYK (spleen associated tyrosine kinase)
- MAPK1 (mitogen-activated protein kinase 1)
- MAPK3 (mitogen-activated protein kinase 3)
- ATF2 (activating transcription factor 2)
- SRC (SRC proto-oncogene, non-receptor tyrosine kinase)
